Organism: Candida parapsilosis CDC317
Source: Gene Ontology annotations
Aspect: biological process
Evidence codes: IEA electronic annotation

Genes annotated directly (1):
- CPAR2_106110 (uncharacterized protein): acts upstream of or within, IEA

Further genes annotated to more specific terms (4):
CPAR2_108740 CPAR2_600900 CPAR2_805580 NAM7

GO term: regulation of mRNA stability
Any process that modulates the propensity of mRNA molecules to degradation. Includes processes that both stabilize and destabilize mRNAs.
Identifier: GO:0043488
Parent terms: is a regulation of RNA stability; is a regulation of mRNA catabolic process
Child terms with annotated genes: regulation of mRNA stability involved in response to stress (1); mRNA stabilization (1); mRNA destabilization (2)
